# regulation of oocyte development (GO:0060281)

Organism: Caenorhabditis elegans
Source: WormEnrichr library Coexpression Predicted GO Biological Process 2018
Set type: genes predicted for the term from their co-expression with genes already linked to it

Genes (200):
sel-11 C01F1.6 oma-2 gfat-1 rga-3 cgh-1 nish-1 atx-3 hmg-12 mig-5 kin-4 ufd-3 plin-1 chin-1 lst-4 daf-18 xpc-1 gfat-2 gpd-1 egg-5 efa-6 rpn-5 rcor-1 hxk-1 F52B5.2
tsen-54 pygl-1 rpn-1 mei-2 tbc-2 tdpt-1 lin-36 mex-1 ari-1.4 klp-19 him-6 rsa-2 fem-2 dog-1 par-3 cpg-1 sel-5 mrp-7 kca-1 ptr-2 spn-4 marc-3 meg-1 usip-1 dab-1
tbp-1 cpb-3 pgap-1 rme-2 ima-1 elli-1 orc-1 spe-39 gld-4 puf-6 lin-45 ints-2 K12D12.5 chl-1 gon-14 prg-1 Y57A10A.31 aka-1 samp-1 eif-2A dagl-2 msh-6 zyg-11 cdt-2 puf-8
sip-1 rml-1 meg-4 exo-1 puf-3 sqv-5 cyld-1 acly-2 mre-11 T12C9.7 apx-1 pup-2 T09F3.2 ect-2 mes-1 clk-2 srdf-3 ima-2 mrp-4 npp-14 mex-6 daz-1 wago-4 pgm-3 natc-1
meg-2 sqv-7 ZK973.1 sun-1 abi-1 cdc-25.1 nfx-1 edc-3 rde-3 him-3 ani-3 wrn-1 ani-2 air-1 rnp-8 tpxl-1 act-2 dna-2 spd-2 mex-5 cpb-1 dvc-1 C04B4.2 wee-1.3 slfl-5
npp-7 hpo-9 cpar-1 dhhc-6 gpd-4 gpa-16 cyb-2.2 sup-17 npp-9 nos-3 F26F2.7 cdc-48.1 ced-3 tdc-1 zwl-1 cye-1 zif-1 uba-1 mut-7 hrpk-1 inx-22 tbc-20 meg-3 vps-35 cec-10
xpf-1 polh-1 hop-1 snpc-1.2 inx-14 fsn-1 egg-4 C36A4.4 cyb-2.1 ooc-3 szy-4 such-1 gla-3 exo-3 nse-4 zipt-11 cyp-31A3 cpg-2 num-1 cpna-3 sep-1 gld-3 nos-1 plk-2 plk-1
ZK524.4 ntl-2.2 pold-1 hrde-1 wip-1 pie-1 algn-8 rpt-1 swah-1 pos-1 T05H10.1 puf-5 glp-1 cyp-31A2 sqv-1 ifet-1 ife-3 mdt-8 nse-1 zipt-7.1 rbg-3 let-99 glh-2 ikke-1 pzf-1
